Structure: endocardial precursor
Species: Danio rerio
Database: Alliance of Genome Resources curated wild-type expression
Description: Is a portion of tissue part of the heart primordium which will give rise to the endocardium.
Identifier: ZFA:0005489
Parent terms: is a anatomical entity; is a portion of tissue; part of heart primordium
Aspect: zebrafish anatomy

Genes expressed here (3):
- cdh5 (cadherin 5): (Segmentation:14-19 somites, RNA in situ) PMID:22119054
- fn1a (fibronectin 1a): (Segmentation:14-19 somites, RNA in situ) PMID:32628938; (Segmentation:14-19 somites, RNA in situ) PMID:22119054; 2 more
- kdrl (kinase insert domain receptor like): (Segmentation:14-19 somites, RNA in situ) PMID:22119054
